int1DL
Caenorhabditis elegans, Alliance of Genome Resources curated wild-type expression

Intestinal cell

Identifier: WBbt:0004361
Parent terms: is a intestinal cell

Genes expressed here (14):
- clec-4 (C-type LECtin): (adult Ce, in situ reporter) PMID:33793670; (L4 larva Ce, in situ reporter) PMID:33793670
- clec-42 (Deleted in malignant brain tumors 1 protein-like): (larva Ce, in situ reporter) PMID:33793670
- clec-43 (CUB domain-containing protein): (Nematoda Life Stage, in situ reporter) PMID:33793670
- cpr-1 (Gut-specific cysteine proteinase): (Nematoda Life Stage, in situ reporter) PMID:9761670
- elt-2 (Transcription factor elt-2): (Nematoda Life Stage, in situ reporter) PMID:9659934; (Nematoda Life Stage, immunohistochemistry) PMID:9659934
- F53H8.3 (Major facilitator superfamily (MFS) profile domain-containing protein): (Nematoda Life Stage, in situ reporter) PMID:11997343
- gly-14 (Alpha-1,3-mannosyl-glycoprotein 2-beta-N-acetylglucosaminyltransferase): (Nematoda Life Stage, in situ reporter) PMID:9867843
- K04F10.2 (Protein KATNIP homolog): (Nematoda Life Stage, in situ reporter) PMID:26714646
- mir-240 (ncRNA): (Nematoda Life Stage, in situ reporter) PMID:23141108
- mir-786 (ncRNA): (Nematoda Life Stage, in situ reporter) PMID:23141108
- nhr-178 (Nuclear Hormone Receptor family): (Nematoda Life Stage, in situ reporter) PMID:20461074
- nhr-79 (Nuclear hormone receptor family member nhr-79;Nuclear receptor domain-containing protein): (Nematoda Life Stage, in situ reporter) PMID:11997343
- rpl-5 (Large ribosomal subunit protein uL18): (Nematoda Life Stage, in situ reporter) PMID:11997343
- srh-2 (G protein-coupled receptor;Serpentine Receptor, class H): (Nematoda Life Stage, immunohistochemistry) PMID:7781887
